Organism: Bos taurus
Source: Gene Ontology annotations
Aspect: cellular component
Evidence codes: IBA biological aspect of ancestor; IEA electronic annotation; ISS sequence or structural similarity

Genes annotated directly (12):
- PRPF3 (pre-mRNA processing factor 3): part of, IEA; IBA; ISS
- LSM8 (LSM8 homolog, U6 small nuclear RNA associated): part of, IEA; ISS; IBA
- PRPF4: part of, IEA; IBA
- SNRPF (small nuclear ribonucleoprotein polypeptide F): part of, ISS
- SART1: part of, IEA; IBA
- SNRPB (small nuclear ribonucleoprotein polypeptides B and B1): part of, IBA; IEA; ISS
- LSM4 (LSM4 homolog, U6 small nuclear RNA and mRNA degradation associated): part of, ISS; IEA
- SNRPD1 (small nuclear ribonucleoprotein D1 polypeptide): part of, ISS
- EFTUD2 (elongation factor Tu GTP binding domain containing 2): part of, IBA; IEA
- SNRPD2 (small nuclear ribonucleoprotein D2 polypeptide): part of, ISS; IBA; IEA
- LOC112442676 (small nuclear ribonucleoprotein E-like): part of, IBA; IEA
- SNRPG (small nuclear ribonucleoprotein polypeptide G): part of, ISS

Genes annotated directly: part of, IEA (22):
- A0A3Q1M0D1
- A0ABI0NQ32
- Bos taurus (cattle) U4 spliceosomal RNA (ENSBTAG00000043625.2)
- Bos taurus (cattle) U4 spliceosomal RNA (ENSBTAG00000043625.3)
- Bos taurus (cattle) U4 spliceosomal RNA (ENSBTAG00000044452.3)
- Bos taurus (cattle) U4 spliceosomal RNA (ENSBTAG00000044452.4)
- Bos taurus (cattle) U4 spliceosomal RNA (ENSBTAG00000044700.2)
- Bos taurus (cattle) U4 spliceosomal RNA (ENSBTAG00000044700.3)
- DDX23 (DEAD-box helicase 23)
- F1ME11
- LOC112442112 (U4 spliceosomal RNA)
- LOC112442478 (uncharacterized LOC112442478)
- LOC112444378 (U6 spliceosomal RNA)
- LOC112447595 (U6 spliceosomal RNA)
- LOC112448176 (uncharacterized LOC112448176)
- LOC112448641 (uncharacterized LOC112448641)
- LSM7 (LSM7 homolog, U6 small nuclear RNA and mRNA degradation associated)
- PRPF31 (pre-mRNA processing factor 31)
- SNRNP200 (small nuclear ribonucleoprotein U5 subunit 200)
- SNRNP40 (small nuclear ribonucleoprotein U5 subunit 40)
- TXNL4A (thioredoxin like 4A)
- TXNL4B (thioredoxin like 4B)

Genes annotated directly: part of, IBA (5):
LOC107132243 PAAF1 PRPF18 PRPF6 SNRPN

Genes annotated directly: part of, ISS; IBA (4):
- LSM3 (LSM3 homolog, U6 small nuclear RNA and mRNA degradation associated)
- LSM5 (LSM5 homolog, U6 small nuclear RNA and mRNA degradation associated)
- SNRPE (small nuclear ribonucleoprotein polypeptide E)
- SNU13 (small nuclear ribonucleoprotein 13)

Complexes and other annotated entities (10):
- lncRNA (ENSBTAG00000058126.1): part of, IEA
- lncRNA (ENSBTAG00000069653.1): part of, IEA
- U4 spliceosomal RNA (ENSBTAG00000043668.2): part of, IEA
- U4 spliceosomal RNA (ENSBTAG00000043690.2): part of, IEA
- U4 spliceosomal RNA (ENSBTAG00000043707.2): part of, IEA
- U4 spliceosomal RNA (ENSBTAG00000043883.2): part of, IEA
- U4 spliceosomal RNA (ENSBTAG00000044815.2): part of, IEA
- U5 spliceosomal RNA (ENSBTAG00000045029.2): part of, IEA
- U6 spliceosomal RNA (ENSBTAG00000044273.2): part of, IEA
- U6 spliceosomal RNA (ENSBTAG00000044849.2): part of, IEA

GO term: U4/U6 x U5 tri-snRNP complex
A ribonucleoprotein complex that is formed by the association of the U4/U6 and U5 snRNPs.
Identifier: GO:0046540
Synonyms: U4/U6.U5 snRNP complex
Parent terms: is a spliceosomal tri-snRNP complex
